Organism: Homo sapiens
Source: Harmonizome dataset DISEASES Text-mining Gene-Disease Association Evidence Scores
Set type: disease
Association: gene-disease associations from automated text-mining of biomedical literature
Measurement: association by text-mining

Genes (403):
FXN, ATXN3, ATXN1, ATXN2, TWNK, SPTBN2, CACNA1A, PLEKHG4, PRKCG, ATXN10, TDP1, TTPA, AFG3L2, ACO2, FGF14, ISCU, BEAN1, TBP, TTBK2, CFAP410, GPAA1, PDYN, ATXN1L, PPP2R2B, KCNC3,
ITPR1, ABCB7, NOP56, ATXN7, SACS, APTX, PIP5K1B, POLG, ANP32A, TGM6, KLHL1, NFS1, ATXN2L, FTMT, HTT, SETX, CALB1, RBM17, BCS1L, JPH3, VCP, ATN1, FTL, RBFOX1, FTH1,
AFF2, AR, SLC1A6, HSCB, HBP1, SLF2, TTC19, JOSD2, KCND3, SLC25A28, SUMF1, SRSF9, F13A1, DNAJC7, RAI1, RAD23A, SERPINA3, FMR1, HDAC3, U2AF2, HDAC9, IREB2, TOP1, SLC5A5, PANK2,
SPG7, FECH, ATXN3L, ANO10, AGTPBP1, JOSD1, ATCAY, PABPC1, HSPA4, ACO1, CS, MIPEP, HSPA5, DNAJA1, PAXIP1, DNAJB1, GRID2, CA11, SYT14, PQBP1, WBP11, GLRX5, KCNC1, C9orf72, HSPA8,
THSD7A, NEDD4, SFXN1, PMPCB, HSPB1, PVALB, PAIP2, MARCHF5, NPDC1, GLO1, PANK1, MSH3, TF, DAGLA, PARK7, PRKACG, PHF14, DRC5, FUS, DMPK, PRKN, CRIPT, KCNA1, H3-7, MAP1B,
H3-3B, GRM1, H3-3A, RAD23B, USP14, GMPR, SOD2, TFR2, HEPH, EXOC6, DLST, GINS1, SLC40A1, KCNN3, DDX6, CNTN4, PTPA, SCAI, SH3GL2, MAB21L1, TRH, FERD3L, HIBCH, AMPD1, EXOSC3,
TIMM44, SLC11A2, CELF1, MBNL1, SYNE1, RPA3, HSPB8, KCNC2, TFRC, NDUFB11, KCNIP2, CDSN, GLRX3, MANF, SH3GL3, TRPC3, HNRNPK, CCDC88C, OPCML, S100B, DCTN1, CEBPD, RGS8, CLINT1, COXFA4,
MTCP1, GOLGA3, SLC18A2, MDH1, NTM, E4F1, SPTAN1, COQ8A, GTF2B, SRSF4, OPA3, PRNP, USP15, FBXW8, HFE, MTHFD2, ANO6, DGKB, OGDH, TFAP4, NDUFA1, NPLOC4, GPX1, RARS2, DNAAF9,
NPTX2, CP, DICER1, HMOX1, STRN, ANO2, LIG1, HAAO, CHAT, NXF1, MT4, STAU1, KEL, GPX5, GPX4, PTPRR, KCNC4, SLC1A3, CAST, FGF12, NLK, FGF13, SLC25A37, SOX2, KLF4,
CIC, PDLIM3, DNAH8, CASP3, ITPR3, NFYB, BAG3, MFN2, ELOVL5, NBR1, PNKP, MAP4K2, HSPA1A, MDH2, CPOX, HTR1A, HELT, NUP62, RASGRP2, OMA1, SRSF1, VRK1, DNAJC6, TCERG1, SMUG1,
HSF1, RNF4, SIL1, SQSTM1, FGF1, SNX9, INS, MARCKS, CREBBP, PMM2, SH2B3, ALAS1, ATM, SEPTIN7P2, HSPA1B, DARS2, PINK1, SNAP91, SYNJ1, GPR37, GAD2, MSH2, XRCC6, CLPP, PMS2,
TIMM8A, MAPT, BECN1, CACNB4, SYP, LIG4, SLC39A14, CTCF, GSTA3, IFI44, GSTA2, GSTA4, CELF2, AFP, POLG2, GSTA1, ZFYVE26, MRO, TECR, PPP2CA, HNRNPL, ACTN2, FEN1, KHSRP, AGK,
CAPN1, IMPACT, FA2H, ICMT, AGAP3, PPAT, HAP1, MAP2, DDX19B, MAML1, FOXH1, PICK1, CNBP, PFKL, MRE11, SPG11, PGK1, GYPE, INPP5A, INA, RARS1, DBI, RAB3A, LDB3, LDHAL6B,
MAP4, TIMELESS, PSMD4, LDHAL6A, MBP, CRYAB, MED12, ASIC1, SUCLG2, REXO1L1P, PCLAF, MIR25, PAX2, LDHC, LDHB, TAF8, DCX, SULT2A1, MED1, ATP5F1B, SIRT3, TH, CUL1, CASP2, CD3D,
SLC25A19, AMFR, CLOCK, HJV, CEACAM1, MSH6, CKM, HMGCL, SLC17A5, SEPTIN5, ARHGDIA, GAP43, SFTPC, SDF4, PML, TST, CDK7, STS, ME1, PRDX5, DLD, COX4I1, DNM1, ATL1, CRH,
SLC1A2, MMUT, CLN6, TNFRSF21, ARSH, NRF1, SIX4, LDHA, XPO1, FDX1, DDC, TJP2, FCER2, UBE2S, MFN1, EGR3, SLC17A6, PGM1, ADORA2A, ATG7, MGAM, GLUL, HLCS, ASNS, TGM2,
SHBG, CA8, PPARG

Set: spinocerebellar ataxia
A spinocerebellar degeneration that is characterized by degeneration of the cerebellum leading to loss of muscle coordination. (Human Disease Ontology, DOID_1441)
